# Submucous cleft soft palate

Organism: Homo sapiens
Source: Human Phenotype Ontology gene annotations

A cleft of the muscular (soft) portion of the palate that is covered by mucous membrane. Soft-palate submucous clefts are characterized by a midline deficiency or lack of muscle tissue.

Genes with this phenotype in their diseases (12):
- DONSON (DNA replication fork stabilization factor DONSON): Meier-Gorlin syndrome 10 (OMIM:621528, 1/4)
- GRHL3 (grainyhead like transcription factor 3): Bifid uvula (ORPHA:99771, occasional)
- IPO8 (importin 8): VISS syndrome (OMIM:619472, 1/7)
- KCNK9 (potassium two pore domain channel subfamily K member 9): Birk-Barel syndrome (OMIM:612292, 8/19)
- NEK1 (NIMA related kinase 1): Orofaciodigital syndrome type 2 (ORPHA:2751, frequent)
- NONO (non-POU domain containing octamer binding): intellectual developmental disorder, X-linked, syndromic 34 (OMIM:300967, 1/3)
- POLR3A (RNA polymerase III subunit A): Wiedemann-Rautenstrauch syndrome (ORPHA:3455, frequent)
- SON (SON DNA and RNA binding protein): ZTTK syndrome (ORPHA:500150, occasional)
- STAC3 (SH3 and cysteine rich domain 3): Native American myopathy (ORPHA:168572, occasional)
- TP63 (tumor protein p63): Limb-mammary syndrome (ORPHA:69085, occasional)
- UBB (ubiquitin B): Bifid uvula (ORPHA:99771, occasional)
- ZSWIM6 (zinc finger SWIM-type containing 6): acromelic frontonasal dysostosis (OMIM:603671, 1/4)

Identifier: HP:0011819
Synonyms: Partial thickness cleft soft palate; Submucous cleft velum
Parent terms: is a Cleft soft palate; is a Submucous cleft palate
